Compounds and their targets, Probes & Drugs
Organism: Homo sapiens

PD225043: REP (covalent)
PD225044: REP (covalent)
PD225045: REP (covalent)
PD225046: REP (covalent)
PD225047: REP (covalent)
PD225048: REP (covalent)
PD225049: REP (covalent)
PD225050: REP (covalent)
PD225147: REP (covalent)
PD225152: REP (covalent)
PD234824: REP (covalent)
PD234825: REP (covalent)
PD234827: REP (covalent)
PD234829: REP (covalent)
PD234830: REP (covalent)
PD234831: REP (covalent)
PD234837: REP (covalent)
PD234838: REP (covalent)
PD234839: REP (covalent)
PD234840: REP (covalent)
PD234841: REP (covalent)
PD234843: REP (covalent)
PD234850: REP (covalent)
PD234851: REP (covalent)
PD234868: REP (covalent)
PD234869: REP (covalent)
PD234870: REP (covalent)
PD234871: REP (covalent)
PD234872: REP (covalent)
PD234874: REP (covalent)
PD234875: REP (covalent)
PD234877: REP (covalent)
PD234878: REP (covalent)
PD234879: REP (covalent)
PD234880: REP (covalent)
PD234882: REP (covalent)
PD234883: REP (covalent)
PD234884: REP (covalent)
PD234885: REP (covalent)
PD234886: REP (covalent)
